nonfunctional rRNA decay
Aspergillus nidulans FGSC A4, Gene Ontology annotations

An rRNA catabolic process that results in the targeted detection and degradation of aberrant rRNAs contained within translationally defective ribosomes, thereby acting as a quality-control system.

Identifier: GO:0070651
Parent terms: is a rRNA catabolic process
Aspect: biological process
Evidence codes: IEA electronic annotation

Genes annotated directly: involved in, IEA (7):
- hulA
- ANIA_06988 (proteasome regulatory particle base subunit RPT6)
- ANIA_02213 (proteasome regulatory particle base subunit RPT2)
- cpcB (guanine nucleotide-binding protein subunit beta)
- ANIA_04087 (ribosomal 40S subunit protein S3)
- npl4 (nuclear protein localization protein 4)
- ANIA_03657 (exosome catalytic subunit DIS3)
